endothelial cell activation (GO:0042118)
Rattus norvegicus, miEAA, GO Annotations indirect mature

microRNAs (5):
- rno-miR-29a-3p
- rno-miR-18a-5p
- rno-miR-378a-3p
- rno-miR-146a-5p
- rno-miR-378a-5p
